# purine nucleoside triphosphate catabolic process

Organism: Saccharomyces cerevisiae S288C
Source: Gene Ontology annotations
Aspect: biological process
Evidence codes: IBA biological aspect of ancestor

The chemical reactions and pathways resulting in the breakdown of purine nucleoside triphosphate, a compound consisting of a purine base linked to a ribose or deoxyribose sugar esterified with triphosphate on the sugar.

Genes annotated directly (1):
- HAM1 (nucleoside triphosphate pyrophosphohydrolase HAM1): involved in, IBA

Further genes annotated to more specific terms (1):
DUT1

Identifier: GO:0009146
Synonyms: purine nucleoside triphosphate breakdown; purine nucleoside triphosphate catabolism; purine nucleoside triphosphate degradation
Parent terms: is a purine nucleoside triphosphate metabolic process; is a nucleoside phosphate catabolic process
Child terms with annotated genes: purine deoxyribonucleoside triphosphate catabolic process (2)
